GO term: monoacylglycerol catabolic process
Species: Sus scrofa
Database: Gene Ontology annotations
Description: The chemical reactions and pathways resulting in the breakdown of monoacylglycerol, any ester of glycerol in which any one of its hydroxyl groups has been acylated with a fatty acid, the other being non-esterified.
Identifier: GO:0052651
Synonyms: monoacylglycerol breakdown; monoacylglycerol catabolism; monoacylglycerol degradation
Parent terms: is a monoacylglycerol metabolic process; is a acylglycerol catabolic process
Aspect: biological process
Evidence codes: IBA biological aspect of ancestor; IEA electronic annotation; ISS sequence or structural similarity

Genes annotated directly (7):
- ABHD16B (abhydrolase domain containing 16B): involved in, IBA
- ABHD6 (abhydrolase domain containing 6, acylglycerol lipase): involved in, IEA
- MGLL (monoglyceride lipase): involved in, IEA
- FAAH (fatty acid amide hydrolase): involved in, ISS
- ABHD16A (abhydrolase domain containing 16A, phospholipase): involved in, IBA; IEA
- ABHD12B (abhydrolase domain containing 12B): involved in, IBA
- ABHD12 (abhydrolase domain containing 12, lysophospholipase): involved in, IBA; IEA
